amyotrophic lateral sclerosis type 12
Drosophila melanogaster, Alliance of Genome Resources disease annotations

An amyotrophic lateral sclerosis that has material basis in mutation in the OPTN gene on chromosome 10.

Identifier: DOID:0060203
Synonyms: ALS12; amyotrophic lateral sclerosis 12; amyotrophic lateral sclerosis 12 with or without frontotemporal dementia
Parent terms: is a amyotrophic lateral sclerosis
Evidence codes: IEA electronic annotation

Associated genes (1):
- key (kenny): implicated via orthology, IEA based on OPTN (Hsa)
